GOMF_PROTEIN_RNA_SEQUENCE_SPECIFIC_ADAPTOR_ACTIVITY
Mus musculus, MSigDB 2026.2.Mm, GO molecular function

protein-RNA sequence-specific adaptor activity

Exact source: GO:0160134

Members (7):
Rc3h1, Zfp36l1, Zfp36, Zfp36l3, Srsf3, Rc3h2, Zfp36l2
